GOLGA8DP (Homo sapiens): relations recorded in curated interaction databases

GOLGA8DP interacts with ADAMTSL4 (IntAct) [PMID 25416956]; ATF4 (IntAct) [PMID 25416956]; BAAT (IntAct/BioGRID) [PMID 25416956]; BEX3 (IntAct) [PMID 25416956]; BRCA1 (BioGRID) [PMID 25184681]; CBX5 (IntAct) [PMID 25416956]; CDC5L (IntAct) [PMID 25416956]; CEP55 (IntAct/BioGRID) [PMID 25416956]; EPS8 (IntAct) [PMID 25416956]; GOSR2 (IntAct) [PMID 25416956]; HDDC3 (IntAct) [PMID 25416956]; KCTD6 (IntAct) [PMID 25416956]; KRT13 (IntAct) [PMID 25416956]; KRTAP10-5 (IntAct) [PMID 25416956]; KRTAP10-7 (IntAct) [PMID 25416956]; KRTAP10-8 (IntAct) [PMID 25416956]; MEOX2 (IntAct/BioGRID) [PMID 25416956]; NMI (IntAct) [PMID 25416956]; NONO (IntAct/BioGRID) [PMID 30021884]; PDE4D (IntAct) [PMID 25416956]; PDE4DIP (IntAct) [PMID 25416956]; SPAG5 (IntAct) [PMID 25416956]; STX11 (IntAct) [PMID 25416956]; TCF4 (IntAct) [PMID 25416956]; USHBP1 (IntAct) [PMID 25416956].